Gene list: erk5 cascade
Species: Homo sapiens
Database: Harmonizome dataset GO Biological Process Annotations 2015
Description: An intracellular protein kinase cascade containing at least ERK5 (also called BMK1; a MAPK), a MEK (a MAPKK) and a MAP3K. The cascade can also contain two additional tiers: the upstream MAP4K and the downstream MAP Kinase-activated kinase (MAPKAPK). The kinases in each tier phosphorylate and activate the kinases in the downstream tier to transmit a signal within a cell. (Gene Ontology, GO_0070375)
Link: http://amigo.geneontology.org/amigo/term/GO:0070375
Set type: biological process

Genes (2):
- MAP2K5 (mitogen-activated protein kinase kinase 5)
- MEF2A (myocyte enhancer factor 2A)
